# mitochondrial trifunctional protein deficiency 1

Organism: Xenopus tropicalis
Source: Alliance of Genome Resources disease annotations
Evidence codes: IEA electronic annotation

A mitochondrial trifunctional protein deficiency that has material basis in homozygous or compound heterozygous mutation in the HADHA gene, the alpha subunit of the mitochondrial trifunctional protein, on chromosome 2p23.3.The mutation affects enzyme activity due to a deficiency in all three catalytic activities of the mitochondrial trifunctional protein.

Associated genes (1):
- hadha (hydroxyacyl-CoA dehydrogenase trifunctional multienzyme complex subunit alpha): implicated via orthology, IEA based on HADHA (Hsa)

Identifier: DOID:0070619
Synonyms: MTPD1; trifunctional protein deficiency, type 1
Parent terms: is a mitochondrial trifunctional protein deficiency
